Disease: Zebra body myopathy
Species: Homo sapiens
Database: Orphanet rare diseases and associated genes
Description: Zebra body myopathy is a benign congenital myopathy, characterised by congenital hypotonia and weakness. Prevalence is unknown. Less than ten patients have been described so far. Muscle biopsy shows zebra bodies and other myopathic changes. Mutations of the alpha-skeletal actin (ACTA1) gene may be involved.
Identifier: ORPHA:97240
Parent terms: is a Congenital myopathy

Associated genes (1):
- ACTA1 (actin alpha 1, skeletal muscle): disease-causing germline mutation(s), PMID:25747004
